mitochondrial RNA surveillance
Rattus norvegicus, Gene Ontology annotations

The set of processes involved in identifying and degrading defective or aberrant RNAs that takes place in the mitochondrion.

Identifier: GO:2000827
Synonyms: aberrant RNA catabolic process in mitochondria; aberrant RNA catabolic process in mitochondrion; RNA quality control in mitochondria; RNA quality control in mitochondrion; RNA surveillance in mitochondria
Parent terms: is a mitochondrial RNA catabolic process; is a cytoplasmic RNA surveillance
Child terms with annotated genes: mitochondrial ncRNA surveillance (1); mitochondrial mRNA surveillance (1)
Aspect: biological process
Evidence codes: IEA electronic annotation; ISO sequence orthology; ISS sequence or structural similarity

Genes annotated directly (2):
- Rexo2 (RNA exonuclease 2): involved in, ISS; ISO
- Supv3l1 (Suv3 like RNA helicase): involved in, ISS; IEA; ISO
